# ACOT9

Organism: Homo sapiens
Source: Enrichr library BioPlex 2017
Set type: proteins that physically interact with the named protein or belong to its complex
Resource: http://bioplex.hms.harvard.edu/

Genes (17):
- C6 (complement C6)
- COMMD10 (COMM domain containing 10)
- DNAAF8 (dynein axonemal assembly factor 8)
- EPHA1 (EPH receptor A1)
- F9 (coagulation factor IX)
- GFPT2 (glutamine--fructose-6-phosphate transaminase 2)
- ISLR (immunoglobulin superfamily containing leucine rich repeat)
- L3HYPDH (trans-L-3-hydroxyproline dehydratase)
- LAMP3 (lysosome associated membrane protein 3)
- NDUFS7 (NADH:ubiquinone oxidoreductase core subunit S7)
- PCDHGB1 (protocadherin gamma subfamily B, 1)
- PROZ (protein Z, vitamin K dependent plasma glycoprotein)
- PSG8 (pregnancy specific beta-1-glycoprotein 8)
- RABGGTB (Rab geranylgeranyltransferase subunit beta)
- SETDB1 (SET domain bifurcated histone lysine methyltransferase 1)
- TPSB2 (tryptase beta 2)
- TRMT2A (tRNA methyltransferase 2A)
